Transcription factor: KLF4 (KLF transcription factor 4)
Species: Homo sapiens
Database: ChEA3 tissue library, osteoblast
Content: genes co-expressed with the factor in samples of this tissue

Co-expressed genes (300):
KLF3, MDFIC, PLXNA2, ID2, RP11-96C23.11, METRNL, SNX21, DOK6, RBMS1, BMS1P3, SLC5A9, FOXC1, FMOD, CDC50B, LAMB2, IGFBP5, FXYD1, NGEF, ABCB6, IGF1R, CHPT1, ARHGAP21, TNXB, ZNF503, SMAD6,
HDAC4, ABCC1, HTRA3, POGLUT3, CHRD, FAM20B, MEGF9, LHFPL2, OLFML1, SCML2P2, TIMP2, PLCE1, ADIRF, RFX2, SMARCA2, RP11-266L9.6, FAM110B, RP11-310H4.6, FYRD1, ZNF664, TMEM100, DCN, USP25, C6orf89, MAP3K8,
LMBRD1, LRRK2, GPCPD1, SIK2, VWA5A, GPR78, FBXL7, PLPP3, ATP8B2, SLC2A12, CPZ, BICRAL, ST6GALNAC2, RNASEL, TAS2R5, IQSEC1, CEP126, SLC12A1, HSPG2, SYT11, SLC30A1, C11orf87, ALDH3A2, CYBRD1, CAMK1D,
SULF2, PODN, SKI, SEMA3B, PAM, KAZN, WNT9A, KCND3, SEC22C, CD47, MID1, RP11-266L9.3, RSPO2, XPNPEP2, CNTNAP2, SLC35A1, GLIS2, PRRX1, HGSNAT, ARHGEF10, GLG1, LY75, DNAAF11, JAKMIP3, JAM3,
ADCY2, TMEM50A, FGF18, RASSF2, MN1, PCDHGB7, ALCAM, NAB1, TUBBP6, GHR, SLIT3, GALNT1, KIF28P, COL14A1, KLHL13, ANO8, ZMIZ1, TRPA1, IGF1, ECRG4, ZNF592, PLCD1, FRMD4B, CEP68, SLC1A7,
SLC27A3, SFXN3, PIWIL4, AHNAK, CCR7, SMIM14, THPO, SLC9A8, TFAMP1, LRRN4CL, OLFML2A, FGF7, SESTD1, RANBP9, RP11-212D19.5, PDE8B, TTC9, ITGBL1, ADAMTSL4, MRGPRF, DCST2, SESN3, ZFTA, PTPRG, CTBP2,
PTGR3, MLXIPL, ALX3, SLC23A2, VAMP4, GNAL, ZNF521, LRP1, KAZALD1, SNX33, SGCB, LAPTM4A, AMY2B, TMOD3, THEM5, FLRT3, NUMBL, CPT1A, SH3D19, LRRC8D, ANK2, TRABD2B, KLF13, DISP1, GPRC5A,
ZNF501, SETBP1, GALNT12, PAX1, NFIL3, EYA4, INSIG2, CIC, BTC, AUTS2, RAET1E, PLCL1, SMAD9, ZC3H12B, KLF11, S100P, PTPRA, ADAMTSL5, PRELP, EGFL6, ALG9, CFAP44, PI16, PTHLH, ADD3,
RCBTB2, CCPG1, DIXDC1, ZIC4, MPPE1, ROCK2, PABPC1P7, EGFR, SAMD9L, RADIL, TCF7L2, ZNF302, FBN1, ESYT2, RP11-214K3.5, LEPR, ULK2, GPR20, CMKLR1, CROT, PTN, CNPY4, RP4-816N1.8, NKAIN1, SLC23A3,
ZCCHC24, FOXP2, DNAJC27, BMI1, NR4A1, GUCY1B1, STXBP6, PDCD4, APP, PER3, WDSUB1, C22orf23, ANKRD29, FLRT2, FAT4, PCDH12, NFIX, SGK2, MADD, LAMP5, RP11-30L15.4, TMX4, LURAP1L, FGF17, NEK1,
KLHDC9, BMP6, MSANTD2, LAMA3, GAS1, EPHX1, AHNAK2, IL11RA, COQ8B, DDAH2, ZDHHC14, CD81, C14orf132, CMYA5, KIFAP3, ERMP1, ZNF704, CCDC39, ARL6, CDON, RBP5, FAM8A1, SHISAL1, TXNIP, R3HDM2,
A4GALT, CACNA1C, INSRR, HEMK2, RNF13, AC112198.1, B4GALT1, TGM5, TSPAN11, LRP11, RP11-73B2.6, TCTN1, P4HTM, KDSR, RARG, WASL, GLI3, FGF9, ZMAT1, ZMYND12, C5, SPPL2A, HS6ST1, MKX, SLC25A43
